Relations of Homo sapiens AKAP17A in curated interaction databases, through Pathway Commons

AKAP17A interacts with ACTN3 (IntAct/BioGRID) [PMID 28514442, 33961781]; AHCYL1 (BioGRID) [PMID 33961781]; ANKHD1 (IntAct/BioGRID) [PMID 28514442, 33961781]; ANKRD17 (IntAct/BioGRID) [PMID 28514442, 33961781]; ANKRD36B (IntAct/BioGRID) [PMID 32296183]; ANOS1 (BioGRID) [PMID 33961781]; BMI1 (IntAct) [PMID 34316702]; BRD2 (BioGRID) [PMID 31753913]; BRD3 (BioGRID) [PMID 31753913]; BTN2A1 (HPRD) [PMID 16189514]; C1QBP (BioGRID) [PMID 33961781]; C1orf35 (BioGRID) [PMID 33961781]; CAAP1 (IntAct/BioGRID) [PMID 28514442, 33961781]; CALCOCO2 (IntAct/BioGRID) [PMID 25416956, 33545068]; CCDC85B (IntAct/BioGRID/HPRD) [PMID 16189514]; CCDC9 (BioGRID) [PMID 33961781]; CEP70 (IntAct/BioGRID) [PMID 25416956, 31515488, 32296183]; CKM (IntAct/BioGRID) [PMID 28514442, 33961781]; CPSF6 (BioGRID) [PMID 35271311]; CSNK2A1 (IntAct/BioGRID) [PMID 28514442, 33961781]; CSNK2A2 (BioGRID) [PMID 33961781]; CSNK2B (BioGRID) [PMID 33961781]; DDRGK1 (BioGRID) [PMID 32807901]; DDX23 (BioGRID) [PMID 34079125]; DHX8 (BioGRID) [PMID 34079125].
AKAP17A interacts with DLST (IntAct/BioGRID) [PMID 29128334]; DVL3 (IntAct/BioGRID) [PMID 32296183]; EGFR (BioGRID) [PMID 28065597]; EIF4A2 (IntAct/BioGRID) [PMID 17353931]; EIF4A3 (BioGRID) [PMID 29395067]; ESR1 (IntAct/BioGRID) [PMID 31527615]; ESR2 (BioGRID) [PMID 29509190]; H1-3 (BioGRID) [PMID 33961781]; HAUS4 (IntAct/BioGRID) [PMID 28514442, 33961781]; HDLBP (BioGRID) [PMID 36244648]; HERC2 (BioGRID) [PMID 29511261]; HMGXB4 (IntAct/BioGRID) [PMID 32296183]; JMJD6 (IntAct/BioGRID) [PMID 28514442, 33961781]; KDF1 (BioGRID) [PMID 32239614]; KIF23 (BioGRID) [PMID 31586073]; KRT40 (IntAct/BioGRID) [PMID 25416956]; KTN1 (IntAct/BioGRID) [PMID 30021884]; LYAR (BioGRID) [PMID 33961781]; MDFI (IntAct/BioGRID/HPRD) [PMID 16189514, 25416956]; MYC (BioGRID) [PMID 35013218]; MYH3 (BioGRID) [PMID 33961781]; MYH4 (IntAct/BioGRID) [PMID 28514442, 33961781]; MYH7 (IntAct/BioGRID) [PMID 28514442, 33961781]; NCBP3 (BioGRID) [PMID 34079125]; NINL (IntAct/BioGRID) [PMID 16189514].
AKAP17A interacts with NKAP (IntAct/BioGRID) [PMID 28514442]; NLRP12 (IntAct) [PMID 32226298]; NOS1AP (IntAct/BioGRID) [PMID 28514442, 33961781]; NR2C2 (BioGRID) [PMID 30463901]; PNN (IntAct/BioGRID) [PMID 28514442, 33961781]; PRKN (BioGRID) [PMID 35256949]; RAD18 (BioGRID) [PMID 31076518]; RAF1 (BioGRID) [PMID 36244648]; RICTOR (BioGRID) [PMID 35973513]; RNF4 (IntAct/BioGRID) [PMID 32296183]; RNPS1 (IntAct/BioGRID) [PMID 17353931, 33961781]; RPL26L1 (BioGRID) [PMID 33961781]; RPL35 (BioGRID) [PMID 33961781]; RPL36 (BioGRID) [PMID 33961781]; RPLP0 (BioGRID) [PMID 33961781]; RPS19 (BioGRID) [PMID 33961781]; SDCBP2 (IntAct/BioGRID) [PMID 32296183]; SNCA (IntAct/BioGRID) [PMID 26496610]; SNRNP40 (BioGRID) [PMID 37689310]; SRPK2 (BioGRID) [PMID 33961781]; SRRM2 (IntAct/BioGRID) [PMID 28514442, 33961781]; SRRM4 (IntAct/BioGRID) [PMID 32296183]; SRSF1 (BioGRID/HPRD) [PMID 16982639, 33961781]; SRSF4 (BioGRID) [PMID 33961781]; SRSF5 (BioGRID) [PMID 33961781].
AKAP17A interacts with SRSF6 (BioGRID) [PMID 33961781]; TARBP2 (BioGRID) [PMID 24778252]; THAP1 (IntAct/BioGRID) [PMID 25416956, 32296183]; THOC7 (IntAct/BioGRID) [PMID 26496610]; TRAF1 (IntAct/BioGRID) [PMID 25416956]; TRPM3 (IntAct/BioGRID) [PMID 28514442, 33961781]; TSNAX (IntAct/BioGRID) [PMID 26496610]; TTC3 (IntAct) [PMID 35914814]; UBE2I (BioGRID) [PMID 32296183]; UBE2O (IntAct/BioGRID) [PMID 28514442, 33961781]; UBR5 (BioGRID) [PMID 31365120]; UFL1 (BioGRID) [PMID 32545848]; WDR5 (BioGRID) [PMID 33022573]; YWHAG (IntAct/BioGRID) [PMID 28514442, 33961781]; ZC3H11A (BioGRID) [PMID 33961781]; ZC3H18 (BioGRID) [PMID 33961781]; ZCCHC10 (BioGRID) [PMID 33961781]; ZRANB1 (BioGRID) [PMID 35944360]; ZRANB2 (IntAct/HPRD) [PMID 16982639].